Rxra (retinoid X receptor alpha) (part 2 of 5)
Mus musculus, TFLink, small- and large-scale evidence

Targets, continued:
Cox15, Zc3h12a, F8a, Osbp2, Dsp, Tmem132e, St3gal1, Ice1, Moxd1, Or5m3b, Dbn1, Atg5lrt, Mapk7, Ckap2l, Bend7, Sgsh, Napsa, Zdhhc22, Dbt, Cyb5r1, Cyp2j9, Rttn, Rad51c, Eps15, Herc3,
Plin2, Camsap3, Taldo1, Tor1b, Rnpepl1, Prdx6, Krt13, Senp8, Itgb6, Yme1l1, Mrm3, Brinp3, Ccn4, Serpinb10, Zc3h4, Neurl1a, Gm10715, Rbm47, Ppm1m, 5730522E02Rik, Bach1, Slc39a11, Tex35, Rwdd4a, Zfp410,
Nxph1, Pphln1, Ubp1, Grid1, Tacstd2, Cmtr1, Znrf3, 4930513O06Rik, Tmem68, Egfl8, Arid1b, Foxo1, Nrep, Ajm1, Egfem1, Zfp758, Tmem74, Bud31, Stx12, Rassf7, Orm3, Irs1, Slc29a4, Septin1, Higd1a,
Mutyh, Spata3, Neu1, Cul4a, Pvr, Prg2, Galnt11, Scaf4, Gm5148, Tomm22, Sprr3, Mpdz, Tmem161a, Ube2s, Foxred2, Golph3, Fgf14, Dact3, Rab11fip3, Cyp2e1, Spon2, Casq1, Gp9, Gatad2b, 3425401B19Rik,
Tctn3, F2rl1, Rxrg, Kcnc4, Gcsh, Cdc123, Rabggta, Fmo5, E2f2, Arpc1a, Sqstm1, Prss28, Tnfsf13b, Cyth1, Ankrd13c, Ccdc181, Paip2b, Lsm4, Ifnb1, E2f6, Ypel2, Cacng1, Gabrg3, S100a13, Pax5,
Zfp369, Ttll1, Cilp2, Sh2b3, Mt3, Lcn6, Myl12b, Lrrc34, Cabp2, Nucb1, Xrcc2, Plcd1, Prrc2b, Gpatch2, Gpx1, Krtap12-21, Csnk1g2, Alg10, Hax1, Lepr, Ltbp2, Cd81, Pigt, Rprm, Stk4,
Lrrc18, Elapor1, Dop1a, Arl16, Ncs1, Camsap1, Krt86, Sort1, Det1, Ggh, Tox4, Ankrd55, 4933427I04Rik, Or9m2, Sntb2, Csrp3, Arpin, Rpp25l, Kcnj16, Kctd16, Or4g7, Acad10, Dcaf12l1, Slc25a41, Hck,
Cep350, Teddm3, Alcam, Arhgef39, Szt2, Ace, Pi4ka, Grid2ip, Hsd3b2, Ppm1h, Creb3l1, Gsr, Cdv3, Arl5c, Emx2, Myo15b, Stk32c, Cd302, Ubqln3, Mindy2, Atp6v1c2, Scn4b, 4930564D02Rik, Rpa1, Chrdl2,
Tmx4, Shc2, Areg, Adcyap1, Cipc, Cnksr3, Gata2, Myo1d, Dsc1, Arhgef10l, Fez1, Ccdc71, Arhgef12, Nkx2-3, Slc5a2, Plekha4, Zfp961, Cxxc1, Atp2b1, Slc6a20b, Bclaf1, Kif26a, Apoa5, Dnmbp, Igsf21,
Sgsm1, Ftl1, Ccdc80, Acad12, Rabggtb, Myo5c, Gm1587, Dnase2b, Manea, Cyp2b13, Plcl2, Fhip2a, Gp6, Or4b1b, Dnajc19, Defb6, Rwdd1, D8Ertd738e, Ankra2, Rexo5, Itpa, Kif13a, Sf3a3, Vav1, Abhd5,
Lemd1, Lrrtm1, Adap1, Itpkc, Vps33b, Dmrta1, Mal2, Ddost, Gtf2ird2, Stk25, Dhrs13, Ttc34, Mad2l1bp, Ppp2r2a, Gm4841, Zbtb32, Tektl1, Septin7, Erbin, Saa1, Cplx1, Lrrc75a, Lcn9, Or10ad1c, Cpsf7,
Cdkn1b, Efcab3, Tsr2, Gm43552, Tmem185b, Trps1, Dynll1, Zfp715, Otop2, Gabra1, Chst8, Sugp1, Tmem140, Hibch, Gpr45, Rnf186, Dctn2, Sdcbp2, Nrip2, Hsd3b7, Pdgfrb, Rhbdd1, Proc, Ddhd2, Sec14l3,
Pcf11, Iqgap1, Pigx, Zyg11b, Gstp2, E130208F15Rik, Ids, Akr1b8, Npl, Farp1, Tbc1d25, Prrt2, Azin1, Bmp8a, Dtwd1, Aamdc, Gzmc, Ncapg2, Ankrd34c, Mapk9, Tspyl4, Sec31a, Slc7a8, Prr18, Cdc37l1,
Tmem248, Tnr, Fcgbp, Hexa, Klf7, Pfkl, Pja2, Tex46, Sema4g, Rph3a, Pcsk6, Itga1, Ctps2, Cracr2b, Atxn7l3b, Ciart, Atg16l1, Ghrl, Cdx1, Tmem221, Parp6, Gstm2, Tnfrsf22, Sh3d19, Pigv,
Gpr180, Dcdc2c, Lrrd1, Rcvrn, Slc6a11, Tirap, Ear10, Abhd17b, Mrpl37, Cd200r4, Dzip1, Gimap5, Agpat1, Aebp2, Gm5113, Rassf5, Zfp268, Washc4, Ift88, Abcc3, Prdm14, Prokr1, Nsd2, Arhgef2, F8,
Pcdha11, Bcl2l10, H2bc18, Timm21, Il12rb1, Cd4, Tmem242, Syn1, Socs1, Lcn4, Dhx38, Cd63, Slc10a4-ps, Get3, Mtch2, Jcad, Shprh, Serpina1d, Bltp3b, Krtap4-1, Ly6k, Gm28047, Ndufs7, Tctn1, Kcna6,
Trib2, Tyw3, Myh2, Atp8b3, Ttll4, Acsl1, F9, Tmie, Zfp1003, Cmklr1, Ino80d, Kpnb1, Nln, Taf1, Dmac2l, Pif1, Zfp456, 4931400O07Rik, Lgals7, Apip, Dscam, Akap8l, Rnf6, Bcl2l11, Lmf2,
Dnaaf3, Rad9a, Dclk3, Dnm1l, Fam227b, Cep120, Manf, Plekhm3, H2ax, Klb, Tmem47, Acss3, A2m, Hrob, Runx1t1, Clec11a, Anapc16, Or1j10, Pkig, Sh2d4a, Nup35, Mrgprg, Plppr1, Slc1a6, Angpt1,
Cgrrf1, Adar, Syne3, Pgp, Mrgpre, Serpinb6c, Mtmr6, Bcl2a1b, Olfm2, Gria4, D930048N14Rik, Otor, Kcnd3, Mro, Sncb, Drc2, Or5b120, Fam171b, Neurl1b, Abcc10, Hnrnph1, Chpf2, Fhl3, Nod2, Mapt,
Btg2, Ccn6, Vmn1r224, Thap4, Smg9, Daglb, Ppp1r1b, Gm17067, Miip, Tas2r16, Pradc1, Ilf2, Sptb, Septin10, Slc4a9, Rpl8, Ptar1, Dennd2b, Smap1, Sik3, Guf1, Ovol2, Hmg20a, Phkb, Mcidas,
Csnk2a1, Sh3yl1, Hnrnpc, Adamts12, Brca2, Mrps22, Hebp1, Mns1, Fdxacb1, Trim11, Tamalin, Hp, Zfr, Hnrnpul1, Frat2, Cops5, Slc27a4, Phospho2, Galnt13, Trmt1l, Dapk2, Muc6, Cyp2c68, Spaca7b, Hsd3b1,
Ahnak, Msh5, Zfp521, Irag1, Wdsub1, Or10am5, Gm10722, Ivns1abp, H2ac13, Pcdhga10, Phxr4, 9230112D13Rik, Fermt3, A730071L15Rik, Cd44, Phactr3, Dcaf6, Stpg1, Znhit1, Calr, Vps13c, Rab31, Zfp11, Atad2b, Gtpbp8,
Stil, Ewsr1, Smarca1, Cd14, Alas1, Sema4b, Kncn, Neto2, Lrrfip1, Cdh7, Batf3, Net1, Methig1, Adamts6, Renbp, Snx2, Or4c112, Heatr6, Ergic2, 4933406P04Rik, Snrk, Or6c202, Or4d1, Tcerg1, Pde1c,
Ercc6, Proser3, Dhx35, Dpys, Tars2, Klrg2, Zfp36, Mrc1, Srebf1, Selenof, A730061H03Rik, Cdipt, Dnm1, Cbln2, Zfp386, T, Tango6, Fhl1, Dclre1b, Slc35b1, Lta, Tex47, Csrnp1, Ckap2, Zfp866,
Trip11, Cd164, Reep2, Mgll, Gm10778, Tm6sf1, Pglyrp2, Ece2, Igf1r, Pnpo, Trem2, Slc9a4, Jund, Hadh, Zfp747l1, Cmpk1, Mrps21, Lsm6, Litaf, Rbm15, Drgx, Zdhhc6, Abl2, C1rb, Rufy3,
Zmym5, Skp2, Ulk4, Gm12887, Coxfa4, Ccdc121rt3, Thsd1, Selenoi, Lingo2, Rbm4, Pan3, Gpr15lg, Lrrc4c, Themis2, Tdo2, Elovl4, Pcmtd1, Tbc1d8, Lamtor3, Wdr93, Agpat5, Ccnt2, Dipk1c, Usp36, Shisa5,
Cort, Repin1, Traf3ip3, Ptdss2, Mrps30, Srl, Iqcj, Fmod, Vmn1r30, Septin3, Ccl2, Rnf213, Ect2, Otp, Gapdhrt, Nlrc5, Hus1b, Phldb2, Hoxa7, Or5g29, Acy1, Ankrd17, Gpr68, Rpain, Cdc34,
Prorsd1, Smyd3, Psmd7, Atg4a, Sgo2b, Clec4e, Samd14, Clcn1, Ebf4, Blm, Slc39a5, Cyp21a1, Inpp5j, Oc90, Bbx, Gm14401, Upk2, Rtl6, Gabrb2, Cpz, Dnal4, C1qtnf12, Xbp1, Arsi, Gcgr,
Ptma, Ces1b, Wfdc18, Pglyrp4, Nfkbil1, Adam17, Atp1a2, Serhl, Ncan, Tdrd7, Smarce1, Arcn1, Ctsl, Ext1, Gm815, Ctsz, Dlx2, Or8h10, Nup85, Hycc1, Psip1, Dut, Tspan17, Lin9, Cmpk2,
Ms4a14, Plekho2, Hs3st1, Fdxr, Ddx56, B230217C12Rik, Tubb3, Slc8a3, Mthfsl, Tslp, Banf2, Tbc1d19, Slc25a34, H3c1, Asb14, Tagln2, Igkv12-46, Acadm, Coq6, Ndst3, Yju2b, Pnma8a, Awat2, Gm13271, Lamb3,
Klhdc2, Fnbp4, Ptf1a, Cop1, Gp5, Slc23a1, Arhgef5, Kcnh4, Fam32a, Tex54, Or5b98, Gch1, Cacnb1, Uqcc5, Xpo4, C87499, Acsl3, Pdgfd, Trir, Eva1a, Snrpd1, Gm10277, Fbrs, Pfdn5, Anapc13,
Snrpg, Dnase1l2, Limk2, Mapkapk3, Rtl1, Ranbp1, Dennd10, Tdp1, Parvg, Ppan, Rae1, Slc34a2, Exosc10, Celsr2, Epm2a, Krit1, Adck5, Shank1, Gemin4, Cep89, Cnnm3, Nudt17, Gm21985, Ttf1, Gyg1,
4933427D06Rik, Arhgap24, Or5b96, Gm14418, Xylt2, Aldh3b3, Zfp329, Ccr9, Cyp1a1, Abcc9, Amy1, Mtnr1a, Fbp1, Gck, Matn1, Cradd, Tmem14a, B3galt6, Zfp775, Pcsk4, Slc26a5, Unc13d, Carinh, Ess2, Dcun1d3,
Dap3, Msmo1, Bub3, Gm11146, Ogg1, Gm11983, Spink14, Gm10999, Tdrkh, Dlk2, Mtnd3, Sfrp1, Gjc2, Hapln4, Mcrip1, Cdhr18, Krtap9-1, Hexb, Ccdc117, Mrfap1, Gys1, Sh3gl2, Nmd3, Slamf1, Tex264,
Klf10, Foxd1, Nck1, Acp4, Men1, Taz, Mex3c, Sec61a2, Gm9955, Lbx2, Asxl3, Mms22l, Brd8, Elp6, Cdkl2, Cldn3, Or14a256, Zfp760, Serpinb6d, Cldn15, Selplg, Swsap1, Hccs, Tex55, Gm26938,
Nudcd3, Akr1c19, Il18rap, Fam229a, Defb34, Cplane2, Arl14epl, Ranbp3, Rps23rg1, Trank1, Zfp446, Top3a, Sfpq, Clec7a, P2ry13, Cyp2f2, Ctla2b, Or4k15b, Fzd9, Fibp, 4933416I08Rik, Stat5a, Sh3bp2, Chaf1a, Ubxn6,
Gm1123, F10, Pdcd6, Tubal3, Gm28044, Atad5, Slc4a4, Gng7, Snx7, Creg2, Mpv17l, Slc5a9, Ttk, Mlh3, Tor2a, Zfp277, Pp2d1, Or1i2, Gstk1, Wdr38, Tssk2, Mrgpra6, Camkv, Apod, Gdpd5,
Mcub, Hus1, Il36a, Zfp174, Cr2, Lix1l, Sin3a, Ascc2, Iffo1, Psma5, H1f2, Pik3r4, Rab33a, Gpr84, Ppp6c, Cit, Tmem256, Cnot3, Cdk5, Itga2b, Ddx11, Ccng1, Rer1, Fig4, Prss8,
Ephb2, Pygo1, Gtf3c4, Krt34, Kank3, Spon1, Phip, Tgfbi, Irx1, Spcs3, Arhgap22, Bcl6b, Mefv, Snrpf, Hmox1, Cyp2b10, Skap1, Fmr1nb, Sorcs1, Dtd2, Dnajc21, Ramp1, Mfsd12, Pdcd1lg2, Iqcc,
Slc19a1, Slc39a12, Smap2, Slc7a6os, Cpt1b, Fkbp11, Cplx3, Clcf1, Aqp4, Dhcr7, Ybey, Gm20431, Fbxw7, Acot2, Bri3bp, Tdp2, Spred2, Sim2, Mroh3, Tymp, Nr1d1, Itga11, Zfp583, Ppp1r14c, Prss33,
Nrap, Atp6v1c1, Trpv3, Drd2, Ap4b1, Pacc1, Izumo2, Plpp5, Smarcad1, Gmip, Hacl1, Ubqln2, Map2k5, Rbm5, Dok6, Tmem260, Rpl11, Smad1, Azgp1, Rhox12, Cdc27, Tmem230, Eef1akmt3, Cwf19l1, Tnfrsf21,
Slc49a3, Or6c213, Ech1, Tap2, Dnajc28, Afg3l1, Aspa, Gna15, Pabpc1l, Cers1, Scrn3, Lrrc66, Bak1, Cyp2j13, C1galt1, Lmo3, Rhebl1, Pagr1a, Hcfc1r1, Zfp422, B4galt5, Hes6, Kirrel1, Adamts9, Or1ad6,
Lypd11, Col9a1, Pced1a, Rfwd3, Ypel1, Coq9, Prss35, Polr2g, Ptgdr, Ppp2r5a, Ifna2, Cfap58, Fundc2, Shd, Fgf18, Syt14, Gm3604, Nfkbiz, Ly6g6c, Kank1, Mael, Gmfg, Kif24, Epgn, Bcl2a1a,
Mvb12b, H2bc1, F13b, Rcbtb1, Gm7324, Mtmr12, Vmn1r4, Brd2, Rnft1, Slc29a2, Sytl3, Mindy3, Twf1, Ccdc87, Eftud2, Qrfp, Cdkn2a, Dbi, Helz2, Alas2, Tent4a, Nxph4, Kbtbd4, Dnajb11, Gm19426,
Serpinc1, Rtp4, Gm5475, Zfp91, Olfml1, Unc80, Commd8, A530064D06Rik, Glrx2, Rec8, Ssr2, Gmcl1, Spmip1, Trbc2, Slc23a3, Nploc4, Synm, Calm3, Qpctl, Tmtc3, Fam114a1, Ipo13, Ndrg4, Setd3, P3h3,
Cdx2, Thrap3, Dhx58, Zfp566, Tmem63a, Wfdc11, Camsap2, Klk1b4, Psg17, Dnajb14, Cars2, Klhdc8b, Hmox2, Rbm19, Pogz, Adcy9, Gpr20, Tasor2, Chd6, Cnrip1, Ssbp3, Rnf11, Saa4, Eef2, Fam171a2,
Or4a47, Txlnb, Fam76b, Nipsnap2, Bhmt, Sbno2, Zfp62, Gm867, Dcun1d2, Ctla2a, Glmn, Pdzd9, Pdxdc1, Prrt3, Tap1, Cxxc5, Slc2a1, Cacna1d, Taar7e, Dok2, Pias3, Ly6i, Mfn2, Gpr88, Trav6-1,
Lim2, Bscl2, Acbd7, Hepacam2, Lrfn2, Unc5a, Klhl25, Spmap2, Psma8, Smcp, Tmt1a3, Alad, Ces2b, Rprd1b, Pgpep1, Zfp248, Dhrs7, Rxfp3, Rpl17, Pitpnm1, Maf, Arfgap2, 5330417H12Rik, Prss51, Slc16a11,
Vit, Yif1b, Cbs, Mrpl20, Nol8, Kcnip3, Mpp2, Cnot10, Kbtbd8, Apoa2, Hs6st3, Col4a1, Ermap, Trmt61a, Serpinb8, Rab27a, Gm42878, Sf1, Eps15l1, Agpat3, Nudt3, Rgs7, Srxn1, Slc16a9, Mt-Cyb,
Ncdn, Lrfn4, Atf7, Gm10754, Cxcl16, Cyp24a1, 4931429L15Rik, Tmem179b, Ifi30, Calb2, Spink1, Ciao2b, Rras, Catip, Drc11, Carhsp1, Or5m11b, Ppp2r3c, Gnal, Epb42, Med29, Glrb, H2-Eb2, Tgfbr3, Emc1,
Iqgap3, Aknad1, Tgfb1i1, Sdhb, Dsg2, Pknox1, Igsf11, Napb, Abce1, Ripply2, Pyurf, Cpd, Dnajc6, Fgfr1, Myt1, Fam3d, Hs6st1, Adam26b, Adgre4, Or52n4b, Got1l1, Dtx2, Rusc2, Klk1b27, Flywch1,
Cyp2c23, Ankrd39, Atp5if1, Nrp1, Saxo5, Bccip, Prr33, Gckr, Tars3, Il1rapl2, Pcdha2, Maff, Phf13, Bend4, Hmgn2, Phrf1, Itga8, Surf2, Tsc22d3, Krt33b, Foxp1, B4galnt3, Cgas, Trappc2, Frg2f1,
Doc2g, Izumo4, Clcc1, P2rx7, Or10j3, Phlpp2, Vmo1, Map3k11, Myh13, Smpdl3b, Vrk3, Numa1, Pkn2, Atp8b1, Or9i2, Tnip2, Ror1, Slc9a1, Kremen1, Tmem156, Igsf5, Vwf, Prn, Btbd3, Trav12-3,
Htr5a, Cd2bp2, Sos2, Exosc2, Defb45, Ing3, Ugt2b38, Rab5c, Map2k1, Spdye4a, H2-T5, Rmi2, Hsd17b7, Uvrag, Satb2, Kansl1l, Tmx2, Igkv1-35, Pcsk1n, Tbc1d12, Tnfsf11, Rtn4rl1, Ckb, Mtfr2, Zfp90,
Pla2g2e, Hnrnpdl, Cbx8, Rngtt, Gtpbp6, Grsf1, Hspa1a, Tnrc18, Med26, Capzb, Tas2r137, Cfap44, Clic4, Lgals8, Cyp4v3, Mmp28, Akap9, Mad2l2, Cfap91, Dlx1, Heg1, Galnt7, Chd5, Sec61bl, Ifit2,
Slc25a53, Jam2, AU015836, Mier3, Cep97, Lpar1, Hoatz, Tspan2, Cbl, Dhcr24, Spatc1l, Insrr, Armc5, Ddit4l, Lgi2, Ceacam10, Hk3, Esrrg, Amfr, Oit3, Hoxb8, Epg5, Psg16, Gm13547, Trbj2-7,
Prdx2, Cyp11b1, Spry4, Map4k4, Osgep, Ighv16-1, Ptk6, Helz, C1qtnf6, Anpep, Rtf1, Cfap70, Kcns3, Dapl1, H1f1, Poldip3, Gsto2, Lancl2, Ccdc122, Tmem176a, Tubb1, Gnpda2, Esr2, Mpped2, Bend3,
Efna4, Zfp595, Cacnb2, Polr2d, Dbpht2, Irgm1, Ogfr, Asxl1, Slit2, Vwa3b, Capn5, Ptprn, Cacna2d1, Dicer1, Noxa1, Shisa6, Ddx6, Klre1, Anapc4, Fstl4, Trpm7, Plaat5, Lrrc4, Ube2e1, Ahnak2,
Hoxa4, Fam151b, Ugt1a8, Pcdhga4, Scg5, Zfp51, Tsc22d2, Gpatch3, Kcnmb3, Ltv1, Faxc, Tln1, Or6c205, Atosa, Zfp524, Commd9, Lrrc49, Tcaf2, Tinag, Tph2, Dnajb4, Zfp712, Hoxd10, Pcyox1, Ift172,
Scgb2b26, Kdm2b, Ccr2, Vps37d, Ca13, Slc46a1, Prkcsh, Plac1, Tmem154, Ptch2, Pold1, C730034F03Rik, Pik3cg, Fgf3, Fam174a, Alk, Lyz3, Slc39a9, Pcdh1, Yaf2, Rbp4, Plscr4, Polr2e, Tbccd1, Cacna1i,
Plxnc1, Pou2f1, Phf5a, Hira, Exoc8, L1cam, Wdr82, P2ry6, AY074887, Ano10, Rnf214, Paip1, Pla2g6, Ift74, Prkd3, Myo1f, Krt6a, Irak4, Lyst, Slc38a10, Tapbpl, Shc1, Lce1g, Zswim3, Padi2,
4933409G03Rik, Zfp111, Arl8b, Peg10, Ppef1, Enpp3, Hcn3, Tmem175, Tmem59, Exoc2, Ints1, Card10, Dnah14, Cyp2a22, Vti1a, Cdkn2c, Slc30a2, Intu, Hilpda, Hmgb3, Nrbp2, Pld1, Pom121l2, Sypl1, Cbfa2t3,
Tppp, Atg2a, Vps4b, Stk40, Colq, Terb1, Enpp1, Nicol1, Naaa, Dgkz, Hephl1, Pou2af1, Tnn, Mphosph8, Uts2r, Hoxb9, Ugcg, Atg14, Ctxn3, Aurkc, Tmem43, Gpr6, Sox6, Mettl4, Thtpa,
Zdhhc25, Sec11c, Wrn, Dtx1, Odaph, Hs3st4, Prag1, Ass1, Dhrs9, Zranb3, Scrib, Pnpt1, Dhx30, Zfpl1, Vtn, Nedd8, Zfp652, Arfip2, Rcbtb2, Gpm6b, Ryr2, Nr5a1, Cyp2j6, Rhbdf2, Rrp12,
Afap1l1, 4921504E06Rik, Greb1l, Ubxn4, Ccdc14, Coro6, Apoa4, Tmt1a, Sdr16c5, Hemk2, Bcas1, Sntg2, Fasn, Chrna3, Ccn5, Ctdsp1, Fbxw10, Mtnd1, Gnptg, Ccdc138, Acbd6, Itm2a, Scd2, Il18bp, Antxr2,
Trak1, Tulp3, Ckmt1, Smg6, Mycbp, BC035947, Ppp1r12b, Ptbp2, Ldb2, Gdi1, Slc25a25, Prr23a1, Chrnd, Gm21976, Sik1, Gkn1, Polr2h, Dnah1, Polr2c, Des, Cxcl12, Sacm1l, Retsat, Gen1, Mars1,
Lamc1, Zbtb21, Kcnq4, Sec14l4, Ankrd27, Ttc8, Arglu1, Chd8, Spryd3, Avil, Pitrm1, Bckdhb, Barx2, Ptpn23, P2rx2, Slc7a4, Cpb1, Zfp65, Map2k3, Foxr1, Gstt3, Gm4553, Rab14, Wdr18, Lce1c,
Tcim, Rpl10l, Gnl3, Pcnx3, Tgm7, Trp53i13, Cntnap5b, Or4c120, Gm5269, Fntb, Lrrcc1, Pcdhga9, Apoc1, Cpne7, Sack1h, Gbp7, Slc26a1, Rnf166, Gstp3, Lox, Prkaa1, Tspan4, Xpc, Sack1g, Hacd4,
Fbp2, Med8, Aig1, Itfg1, Hist1h2ap, Apba2, Kif19b, Trp53inp1, Dpcd, Ighv1-23, Erlec1, Nsmce2, Inpp5k, Wapl, Dcdc2b, Lmx1a, Ntn1, Tox, Krtap2-20, Nrros, Or11g24, Mmrn2, Wdr70, Fcgrt, Uggt1,
Lrtm1, Cnpy2, Cox18, Uchl3, Ints9, Arl6ip4, Zfp995, 3110082J24Rik, Tacr3, Noxo1, Rnf31, Aox3, Eloc, Atp2a2, Dync1li2, Slc25a12, Maea, Clxn, Nek11, Ibsp, Timd5, Zfp511, H2-T24, Tuba4a, Iqschfp,
Rarres2, Tgtp1, Zfp454, Clec2g, 4933411G06Rik, Tmem270, Tmem269, Megf8, Dytn, Gm128, Spock2, Pklr, Cox7a1, Mctp2, Zfp57, Slc9b1, Acad11, Foxk1, Elk3, Rabac1, Zscan5b, Serac1, Cd209e, Syt2, Slc25a43,
Ubr1, Gm20518, Npffr1, Vmn1r229, Mamld1, Trappc6a, Psma2, Phf1, Atp6ap1l, Ssbp4, U2af1l4, Wdr3, Abhd6, Islr, Ywhaq, Slc35a1, Tmprss2, Cldn34a, Rtbdn, Osbpl7, Cdc40, Lypd4, C4b, Vil1, Hcfc1,
Sec22a, Tbc1d7, Cbx4, Zdhhc14, Celsr3, Hspb1, Atp6v1b2, Terf1, Selenok, Lig4, Ahsg, Rpusd1, Prss48, Atp5mc1, Zfas1, Nrg3, Ift52, Etv1, Nob1, Surf1, Flacc1, Nat8f4, Ttc39a, Or8g52, Zfp940,
Huwe1, Mcph1, Nkapl, Pgghg, Ugt3a2, Col1a1, Ruvbl1, Fam133b, Dcaf5, Bola3, Tmem229b, BC025920, Ift22, Otc, Ifi207, Tnfsf13, Kcnk18, Polr2m, Cimap1c, Dscaml1, Sebox, 1110004F10Rik, Ociad2, Ttc36, Cntnap4,
Arhgef10, E2f5, Rbbp7, Sez6l2, Il11ra1, Gm10912, Prph, Pced1b, Slc7a10, Susd2, Mlc1, Hk1, Dhx15, Fam228b, Or3a1c, Icam1, Gm21970, Crlf1, Vmn2r116, Incenp, Tcf25, Spmip2, Nsmf, Arhgap40, Nudt7,
Ccl8, Mroh6, Noto, Hspa1l, Flnb, Spc25, Scand1, Map6d1, Slc30a1, Ctdspl2, Kat8, Echdc3, Otud3, Rbm18, Six3, Hps6, Kif11, Tmed5, Ndufa13, Marchf11, Ptov1, Plppr2, Kcnc3, Ndufa2, Pcdh18,
Zdbf2, Crybb2, Ca1, Hmga1, Abo, Eef1akmt2, Gm21961, Ptp4a2, Cfap53, Bpifb5, Sdccag8, Cyp4f17, Cdt1, Fancd2, Oxr1, Ankrd40cl, Serpinb11, Limd2, Drd3, Flot2, Abcg3, Mgat4c, Grip2, Mpped1, Gatm,
Smndc1, Ndufa5, Cela2a, Cdh23, AI987944, Ncoa7, Slc25a17, Gpr146, Il12rb2, Klhl34, Kmo, Ccdc172, Acvr2a, Tbr1, Lyg1, Top2b, Pign, Rmnd5b, Tmprss13, Cox16, Vapa, Dtna, Eif4ebp1, Rasd2, Zfp958,
Lmln, Chp1, Mto1, Galt, Ffar4, Zfp668, Wnt11, Rin3, Fam131c, Arhgef28, Crlf3, Scn5a, Zfp273, Rdh16, Med30, Or2at4, Gsx1, Rfc1, Dyrk4, Nr2f2, Slc25a26, Gar1, Atpsckmt, Gsta2, Hectd1,
Pptc7, Etfbkmt, Oxld1, Or6y1, Efnb2, 1700128F08Rik, Htr4, Atp5f1e, Lrp4, Acot13, Setd7, Pold2, Cd28, Col4a5, Zfp383, Mfsd6l, C8a, Wiz, Lsmem1, Igf2bp2, Apba3, Amotl1, Dcaf1, Dhrs4, Rce1,
Slc4a7, Cd46, Tmem67, Lrch1, Rpp25, Inhbc, Nek7, Cep63, Fkbp9, Or10c1, Tlcd5, Ncam2, Map3k14, Zfp398, S100a1, Vstm2b, Cep295, Hoxc13, Gm17093, Zfp87, Eml3, Dnttip1, Cimap3, Mpeg1, Jph2,
Dcaf11, Piwil1, Ifnar2, Zfp821, Csrnp3, Mcm7, Psap, Lrrc57, Uty, Tmem51, Slc25a36, Ube2k, Draxin, Gsdma3, Yes1, Traj11, Itgb3bp, Fut7, Mx2, Myo9b, Lgi1, Gm20390, Ube2e2, Cxcr3, Pcid2,
Sh3bgrl, Caps2, Rgs22, Smok2b, Tfec, Smim9, Cd34, Cyp4a32, Grpr, Gstm3, Tspyl1, Ttyh1, Pllp, 1810065E05Rik, Trbv20, Syde1, Raly, Rab25, Asic5, Tmem141, Zc3h12c, Elovl7, Pwwp2a, Radil, Or4d11,
Farp2, Crtc2, Serpina3f, Usp38, Mmp8, Slc22a12, Dennd11, Hes2, Arhgap27, Pla2g4f, Mapk8, Clca4a, Dnajc17, Or51q1, Pgr15l, Ppp1r13l, Rfpl4, Tomm40l, Hexd, Actr2, Fadd, Insr, Lonrf3, Art3, Usp30,
Golga1, Foxs1, Reln, Best2, Rdh19, Cd209b, Ugt2b5, Slc46a2, Clec4n, Alyref2, Spag5, Tecpr2, Hmgn1, Mtf1, Gcn1, Gtf2a1, Zfp706, Gpc1, Noazfp, Psmg3, Actl6b, Defb29, Epsti1, Tab3, Zrsr2-ps1,
Krtap5-5, Ndufs1, Timp3, Taar2, Diras2, Ngef, Neu2, Crybg1, Pop1, Rela, Lin7b, Nsun6, Ankdd1b, Fbxo24, Mmp14, 9030624G23Rik, Fbxo41, Hbp1, Ddx21, Srd5a3, Apol9b, Tmem50a, Cidec, Slc47a1, Grina,
Acad8, A1bg, Tnfsf4, Rbm41, Coro1c, Mob1a, Hfm1, Cep68, Ik, Cckar, Aqp3, Snai1, Trim35, Marcks, Or2r11, Eefsec, Sirpa, Dnajc5g, Khdrbs1, Tgm6, Cct3, Rnase10, Slc25a2, Map9, Letm1,
Glrx5, B3gnt7, Gm43517, Arpp21, Fhl4, Wipf1, Plpp2, Ppef2, Emc9, Cks1brt, Med12, Jun, Tm4sf5, Cep57, Slc39a6, Alpl, Naa60, Ndufa3, Gm10188, Cd3e, Cers6, Mall, Il2, Paqr6, Reep5,
Urb2, Tmem80, Or4d10, Nap1l5, Or8c11, Proser2, Mtcl1, Zfp879, B3gnt3, Rere, Gm266, Rexo1, Echs1, Cdk7, Upb1, Wdr59, Cenatac, Prpf40a, Tmem235, Prr35, Igf2bp3, Spn, Cox7b, Fgf23, Slc25a44,
Pik3cd, Haus7, Odad4, Cfap47, Nat2, Pank4, Abcd2, Zfp770, Bcorl1, Abraxas1, Isy1, Or4c29, Txndc5, Or1o3, Prpf19, Adamts18, Niban2, Cyp2a12, Creb3l2, Gm10782, Wdr55, Gm26602, Pigu, Ankrd12, Anapc5,
Grb10, Nfatc3, Cps1, Gm5464, Tstd2, Dync1i2, Spdye4c, Fcgr3, Hnmt, Timm50, Cenpu, Angpt2, G3bp2, Rp2, Clvs1, Drc4, Hamp2, Emc6, Kdm6a, Homer3, Gk, Cfap300, Amer1, Gm17490, Riiad1,
Tfg, Atp6v1e2, Adrb3, Flt3, Izumo1, Lmcd1, Tex53, Dctpp1, Lyl1, Tbc1d2b, Postn, Rnaseh2a, Rab12, Fam24a, Dnajc8, Ifi205, Slc14a1, Or5p62, Rad52, Taf6, Oxct1, Cela3a, Cr1l, A630001G21Rik, Ccdc154,
Ndufs5, Pramel15, Nuf2, Galnt2, 2310022A10Rik, Or5k8, Ucp1, Syngap1, 4930438A08Rik, Rnf220, Gjb2, Mmp25, Yap1, Map2k2, Ago3, Il11, Npsr1, Scgb1b20, Fpr1, Lacc1, Tmem265, Gng4, Lpar3, Sack1a, Ywhab,
Neb, Oas1e, Gadd45gip1, Gatd1, Unc93a2, Cfdp1, Ccng2, Haspin, Wwtr1, Spopl, Agt, Prss43, Pou4f1, Lrrc2, Krtap2-22, Gdf6, Kcnj4, Tspan18, Celsr1, Cyp7a1, Kif28, Actn3, Prkab2, Abca5, Ephx4,
Krtap5-3, Yars2, St8sia1, Cux2, Gm10642, Slx4, Sppl2b, P4hb, Ccdc43, Gabpb2, Hmgcs1, Cpxm2, Nme2, Tfdp1, Podxl, Tmem126b, Rusf1, Nat8f5, Mstn, C1qtnf1, Oip5, Atoh7, Gsta1, Ubr7, Surf6,
Krtap29-1, Il36rn, Cog2, Prkar2a, Tomm20, Slc43a3, Tshb, Strap, Ccdc137, Panx3, Lif, Gm15557, Fhip1b, Dedd, Klk1b16, Nudt13, Emc3, Cs, Mnt, Slf2, Saxo4, E2f7, Mmp13, Zc3h11d, Or2a20,
Kcne2, Slc44a3, Lrrc40, Acaa2, Pygl, Efs, Bloc1s5, Abcg5, Unc119, Kcnk13, Ciz1, Dus3l, Tmem198b, Kdelr2, Lcp2, Bex1, Or10h5, Ryr1, Wdr62, Lct, Mat1a, Lime1, Gga3, Arl14ep, Rd3,
Cc2d1a, Nsf, Sfn, Casd1, Ppfia2, Gart, Dysf, Lypd6b, St3gal5, Aipl1, L2hgdh, Ggn, Unc93a, Uros, Lratd1, H2-Q2, Mrpl30, Magi1, Ntan1, Txndc15, 4933407L21Rik, Alox5ap, Cisd1, Fndc8, Sack1c,
Ak5, Anln, Pcgf1, Trim12a, Nfkbid, Glyatl3, Or9s14, Arl6, Rbm15b, Upp1, Kctd4, Usf3, Wsb2, Prss38, Chrnb2, Coq3, Apobec1, Pkd2, Deaf1, Avpr1b, Bcl2l13, Ptp4a3, Wee1, Tldc2, Scube3,
Galk1, Snu13, Speer4e2, Vsir, Cd209g, Sycp2, Arrdc4, Ppp6r3, Glipr2, Mettl1, Nmnat1, Ipmk, Mdm4, Ca4, Ranbp2, Wfdc3, Ntn3, Exosc4, Mvd, Rmi1, Fancb, Actb, Masp2, Slx1b, Ift46,
Nme5, Qsox2, Pawr, Plscr1l1, Tpp1, Teddm2, Lhx6, Cabyr, Cish, Prss23, Kif9, Klhl12, Kcnj5, Prelid2, Ehmt2, Sf3b1, Coxfa4l3, Msmb, Pcdhgc4, Pitx1, Spint4, Cfap126, Usp40, Ccdc120, Lcn5,
Smpd4, Klhl32, Usp19, Aif1l, Hdgfl2, Kif16b, Or10j2, Cldn34c1, Igkv8-18, Kif21b, Itgam, Ldc1, Foxi1, Cthrc1, Tceanc, Slc12a3, Baiap2l2, Rft1, Gbp2, Stoml1, Dmkn, Kctd7, Armc2, Cd300e, C8b,
Foxa2, Fam234b, Gdf11, Tspo2, BC029722, Chrna2, Crybg2, Snx30, Tnni2, Bptf, Rbpms2, Dzank1, Stard10, Gm7168, Rab3il1, Adamtsl2, Babam1, Itgb1, Adgra3, Ddias, Ccpg1, Psd2, Hoxc9, Ppp2r5b, Socs6,
Ube2d3, Ccdc125, Lingo3, Mapre2, Zfp119b, Zfp708, Hspa8, Septin12, Nlk, Hnrnpa2b1, Ccr5, Prdm2, Rnf103, Ppp1r26, Gpr26, Ndst1, B630019K06Rik, Ctxnd1, Klf5, Xab2, Cfap65, Slc6a13, Ftsj1, Lef1, Nif3l1,
Bok, Ints4, Ube2b, Smg1, Casp14, Fkrp, Tent5d, Cdyl2, Igsf9b, Idh3a, Gcm2, Stac2, Gabrg1, Zfp260, Tmigd1, Fabp4, Mlec, Paf1, Trpc7, Calb1, Kpna2, Grk2, Map1lc3b, Slc6a9, Taf6l,
Apol7a, Mvb12a, Klf2, Jsrp1, Pak2, Lmbr1, Galc, Grem1, Dux, Snx9, Trav7d-5, Mrpl35, Ucn, Ccrl2, Milr1, Adgrb3, Shisa9, Ptpn21, AK157302, Exosc7, Cimap2, Dtl, Nudt18, Nr2c1, Mrpl32,
Col12a1, Notch3, Klf13, Faf2, Or5as1, Ripk3, Aadat, Igsf10, Serpina3n, Trim24, Cd37, Tmem271rt, Smim35, Gm4792, Iqgap2, Nos2, Ppp1r9a, Trpd52l3, Bbs12, Alg13, Glb1l, Cbln3, Pdcd4, Neil1, Gm826,
Tpk1, Ambp, Nphp1, Bace1, Cyp2b9, Fkbp2, Pim2, Slbp, Gm5089, Agap2, Fcer2a, Parp9, Dab2ip, Tbc1d9, Dok5, C2cd4b, Or4c102, Ermn, Smyd5, Esm1, Atp13a2, Fpr-rs6, Cbx5, Upf3b, 2510039O18Rik,
Ehd2, Eeig1, Rnf168, Rdx, Lmntd2, Unc79, Ubash3a, Antkmt, Inhbb, Lclat1, Ift70b, Chchd6, Or1e17, Tor3a, Gng13, Urm1, Rhobtb3, Prph2, Ran, Hlcs, Ppp1r36dn, Fam227a, Rtl9, Exosc9, Cnnm2,
Uhmk1, Asnsd1, Casp1, Glb1l2, Sync, Dnajc11, Atg7, Pf4, Col4a4, Astn2, Drg2, Dynlt2b, Capza2, Nbl1, Slc22a7, Krtap31-1, Mlycd, Zc3h15, Coch, Klhl13, P2ry10b, Nsmce1, Mrps7, Efhb, 6330409D20Rik,
Arl4a, Tnfaip2, Dusp6, Spo11, Cyp3a16, Slc66a2, Mef2a, Trav19, H3-3a, Ints11, Itgbl1, En1, Rbm33, Zcchc9, Dmac2, Polr1f, Gm42957, Tfpi2, Slc25a35, Socs4, Trim41, Or12e9, Zfp157, Rapsn, Six1,
Scrt1, Zdhhc2, Catsper3, Thsd7b, Emp3, Kcnj3, Clptm1, Bivm, Il17rc, Samd15, Cdc25b, Ung, Cpa1, Gm9918, Dab1, Rfxap, Fbxo36, Mup18, Xylt1, Marco, Irs2, Gpt, Smad9, Disp3, Dpep1,
St6galnac4, Sptbn1, 1700010I14Rik, Riox1, Sycn, Zfp558, Rusc1, Chmp4b, Scp2, Zfp58, Ifna1, Lhcgr, Myg1, Mrgbp, Gpnmb, Mansc4, Ap5b1, Gprin1, Golm1, Myl9, Gstp1, Chrm3, Ints7, Fbxl3, Clip4,
Gm21954, Lsg1, Dsn1, Acss1, Rdh1, Hbq1b, Xiap, Saraf, Kcna7, Mttp, Cxcl3, Nus1, Zfhx4, Shoc2, Zfp69, Zmat5, Hagh, Prkag1, Nexmif, Slc2a6, Mdc1, Ifit1bl2, Gucy1b1, Llph, Mak16,
Zfp786, Pcsk9, Zc2hc1a, Btbd6, Ndufb2, Pelp1, Ephx2, Cntrl, Acap2, Cwc15, Slc17a5, Pex14, Nlrc4, Shroom1, Raph1, Rrn3, Sel1l, Adam5, Jag2, Alpk3, Dnajc13, Ssna1, Dlgap4, Fuca1, Zfp882,
Prss36, Pfkfb3, Luzp1, Bola1, Zfp503, Pofut2, Stt3b, Bri3, Cyp3a57, Tmem94, Slc3a1, Rbfox3, Isl2, Lsm8, Tnfrsf1a, Gm21738, Rhot2, Ankrd10, Zhx2, Srbd1, Tmco5a, Slc68a2, Eri3, Afm, Skap2,
Gsn, Plxnb3, Slc17a9, S100a10, Efr3b, Hamp, Dnhd1, Or5e1, Tmprss4, Mthfd1l, Ndufb8, Pop7, Fbxo4, Wdr77, Slc44a4, Myl3, Ddx39b, Thap12, Atp5mc3, Polr2b, Pds5a, Parp3, Wrnip1, Pwp2, Cdh11,
Arhgef19, Hnrnpa0, Me3, Pla2g7, Stoml2, Pcdha4b, Zfp947, Micos13, Rad54l2, Ift81, Carf, Nkd1, Slc4a2, Nat8f2, Kcnq1, 1700006A11Rik, Usp25, Il13ra2, Fam161a, Sod1, Uqcr10, Fgf2, Nat9, Adam22, Il4ra,
Elp5, Fsd1l, Lmf1, Aven, Gm14322, Stx18, Rims4, Snx15, Map2k7, Gm15217, Fkbpl, Pkd2l2, Bnc1, Stx11, Echdc2, Tshz3, Znrd2, Il15, Tubd1, Tmc7, Aspg, Abhd16a, Bace2, Zbtb37, Arid3a,
Emp2, Vim, Nt5dc3, Smim5, Mslnl, Abcc12, Myom1, Pfkfb1, Gm11444, Stk35, Tmem255a, Tomm40, Cggbp1, Irgq, Dclk2, Sfxn1, Sppl2c, Smc2, Aldh18a1, Ano9, Cdc42ep2, Gabpa, Cdkl1, Themis, Trbv12-1,
Slc12a8, Krt15, Prrx1, Tmod1, Zc3h12b, Sprr1b, Nyap2, Sst, Slc30a9, Ahcyl1, Ldlrad3, Scgb1c1, Pex6, Fbxo45, Nol6, Tpra1, Stag2, Nol7, Bpgm, Kctd2, Phyh, Kif26b, Usp44, Foxn4, Crx,
Fut9, Insig2, Ston1, Cpsf6, Rnf144a, Gm10295, Uqcrc2, Rhox1, Ralb, Nr2f1, Akt1, Rnf146, Ostm1, Pcdhga11, Tpm3, Pax3, Smarcb1, Txlna, Dok3, Triml1, Ccnb1ip1, Sec16b, Rab7, Nckipsd, Septin11,
Dntt, Fzd7, Ubn2, Snai2, Megf11, Smco2, Vps33a, Rax, Zfp41, Rpl24, Tpbg, Gpc6, Tmem132c, Tmem192, Pih1d2, Ppp1r13b, Rps18, Tm4sf1, Bola2, Zkscan8, Tulp1, Ddx3y, Emc4, Nsfl1c, Cct4,
Mrps34, Fryl, Abr, Pecam1, Ikzf5, Tyw2, Defb25, Hnrnpk, Ssx2ip, Trappc2l, Akr1c18, Ndst4, Polh, Astn1, Leo1, Cga, Tspan8, Gm10392, Sfxn4, Zfp182, Necab2, Taf8, Ripply3, Gm9837, Dnajb2,
Kcnb2, Nefl, Dhrs7b, Polrmt, Cd180, Dennd4a, Spata6l, Cpt1c, Tkfc, Spag7, Mastl, Il5, Ccdc180, 2410002F23Rik, Znhit2, Castor2, Shcbp1, Golt1b, Elac2, D630011A20Rik, Rrp8, Moap1, Krt78, Mcf2, Pld4,
Gm42674, Rfx1, Stam, 4933428G20Rik, Relt, Ackr1, Pacsin1, Mat2a, Rnf34, Bmpr1b, Mep1b, Senp6, Slc7a15, Magoh, Dchs2, Cdc42bpg, Col23a1, Herpud2, Zfp729b, Ppp1r16b, Fam149b, Gars1, Arpc5l, Mpst, Birc5,
Foxp4, Krtdap, Plxna1, Mmp16, Lrrn4, Rflna, Spata4, Hoxb1, Sval1, Stx16, Lrfn1, Zfp229, Caprin2, Thap1, Slc26a10, Dnal1, Ccdc47, Dnaja3, Gldc, Eme2, Dedd2, Mex3a, Mrpl45, Abcb4, Ndufaf5,
Zfp839, Aph1c, Serpinb7, H2ac15, Frmpd1, Xpnpep2, Hormad2, Acsm2, Cacng4, Msrb3, Eloa, Dio3, Sult2a5, Galnt10, Hpse, Tmeff2, Yjefn3, Sptbn4, Accsl, Gpatch2l, Ugt1a6b, Fubp1, Lgals3, Myom3, Cib1,
Krtcap2, Bmyc, Irf4, Zbtb20, I0C0044D17Rik, Jakmip1, Rhof, Srpra, Cpa5, Cbfa2t2, Il33, Ccnh, Vrk2, Maf1, Gpc3, Gm10699, Rpl10, Syndig1l, Irs4, Gm2663, Cfap157, Steap1, Cltb, Mab21l4, Stk36,
P2rx1, Eif1a, Shc4, Trim16, Polr1h, Il10ra, Ngrn, Zc3h8, P2rx4, Lrrc39, Dlat, Rpl21, Shisal1, Iars2, Gm9978, Nars1, Abhd10, Pex13, Adam11, Phyhd1, Dennd6a, Brme1, Rims2, Piwil2, Srpk3,
Cdkn1c, Top2a, Pigyl, Rin1, Abcc5, Btg1c, Sult6b1, Card9, Vps25, Irgc, Polr2l, Ankzf1, Pigp, Pkdrej, Rnf19a, Rab38, Tspan6, Psmd3, Slc35e4, Dnajb8, Gm20449, Pigc, Ppp3cc, Impg1, Gabre,
Lfng, Nfrkb, G0s2, Slc25a47, 2310033P09Rik, Or10ah1-ps1, C1qb, Plekha1, Zfp971, Lamp1, Trpm4, Dkc1, Gm9922, Src, Nmral1, Chek1, Plaat1, Zmat1, Id1, Plpbp, Zic5, Prop1, Mrps25, Nat8f3, Akr7a5,
Naa50, Fem1b, Sacs, Arhgap28, Cyp2a4, Emilin2, Bag4, Helt, Naif1, Dnmt3a, Timd2, Sftpb, Aox1, Amelx, Adm, Kdr, Plcb1, Fndc11, Zfp593os, Or1d2, Prkg2, Gde1, Mrpl23, Rnf26rt, Tmco4,
Pomt1, Chadl, Sla, Gan, Ighv8-8, Lipf, Actr3, Fut8, Stim1, Rasa2, Tasp1, Trem3, Scml4, Col6a2, Tbx5, Jtb, Pacs2, Pkp3, Neurod1, Abcb7, Zfp185, Hdac7, Ippk, Cd200, Atxn3,
Actl6a, Csnk1d, Lst1, Sapcd1, Foxr2, Ski, Nfxl1, Mtmr1, Snx6, Fcor, Akr1c6, Cpap, Cyb5d1, Mapda, Fam81a, Ankrd42, Cep72, Iscu, Aox2, Tspan5, Nrarp, Ucp2, Igkv1-99, Osbpl3, Trim17,
Or52m2, Rpl32, Or5an1, Hao1, Krt18, Wnt6, Actl9, Slc2a7, Slco2a1, Eda2r, Recql5, Onecut1, Srp68, R3hdm4, Cdk13, Map3k6, Fbxl21, Pck1, Magi3, Tifa, Osbpl8, Syde2, Tgds, Ap1g2, Hddc2,
Ndufs6, Osbp, 2810021J22Rik, Zfp808, Ate1, Xpo5, Adam3, Defb19, Afmid, Tlr4, Zfp239, Rfxank, Gga1, Inf2, Ankrd40, Cfap61, Rnf152, Slc22a30, Mrpl46, Chit1, Iqsec3, Dus4l, Aqp11, Emilin3, Trim69,
Rhoa, Ecd, Mien1, Ticam1, Blcap, Ppy, Slfn1, Ruvbl2, Gm14137, Slc35c1, Prkce, Rffl, Ccdc160, Ifi206, Doc2b, Ppp1r1a, Ptgfrn, Arfgap1, Cdhr4, Apbb1, Arl5a, Brat1, Ppp1r7, Prdm15, Rab23,
Letm2, Cmtm1, Vwa3a, Mtm1, Spata31f3, Sema3g, Crocc, Ulbp1, Wdr27, Psmb9, Dld, Ufsp2, Mrps33, Rab3ip, Nup188, Upk3b, Map3k7cl, Homez, Or4p22, Smad2, Fut10, Ca9, Ntmt1, Sec63, Ica1,
Hba-x, Glod4, Abi1, Rabep1, Med11, Cx3cl1, Zbp1, Gm10654, Zbtb38, Tbcb, Tmem81, Ndufb11b, Dimt1, Ghrhr, Vmn2r60, Rps5, Cchcr1, Vmn2r14, Trhde, Cdc42, Dis3l2, Scube2, Mef2d, Cpsf1, Derpc
